# glutamate metabolic process

Organism: Candida albicans SC5314
Source: Gene Ontology annotations
Aspect: biological process
Evidence codes: IEA electronic annotation

The chemical reactions and pathways involving glutamate, the anion of 2-aminopentanedioic acid.

Genes annotated directly (2):
- GAD1 (glutamate decarboxylase): acts upstream of or within, IEA
- UGA1 (4-aminobutyrate transaminase): acts upstream of or within, IEA

Further genes annotated to more specific terms (4):
GDH2, GDH3, GLN1, GLT1

Identifier: GO:0006536
Synonyms: glutamate metabolism; glutamic acid metabolic process; glutamic acid metabolism
Parent terms: is a amino acid metabolic process; is a dicarboxylic acid metabolic process
Child terms with annotated genes: L-glutamate catabolic process (2); ammonia assimilation cycle (3); L-glutamate biosynthetic process (2)
